Relations of Homo sapiens BBLN in curated interaction databases, through Pathway Commons

BBLN interacts with ANGPT4 (BioGRID) [PMID 33961781]; APBB2 (IntAct) [PMID 32814053]; ATP6V1D (IntAct/BioGRID) [PMID 25416956, 32296183, 33961781, 35271311]; ATP6V1E2 (IntAct/BioGRID) [PMID 21516116, 25416956]; ATP6V1F (BioGRID) [PMID 35271311]; ATP6V1H (IntAct) [PMID 27107014]; CEP290 (IntAct/BioGRID) [PMID 25416956, 32296183]; COG6 (IntAct/BioGRID) [PMID 28514442, 33961781]; CORO6 (IntAct/BioGRID) [PMID 28514442]; DTNBP1 (IntAct/BioGRID) [PMID 26186194, 28514442]; FGD4 (BioGRID) [PMID 32296183]; GRIN3B (BioGRID) [PMID 33961781]; HTT (IntAct) [PMID 32814053]; IKBIP (IntAct/BioGRID) [PMID 25416956]; INPP1 (BioGRID) [PMID 24722188]; INSYN1 (BioGRID) [PMID 33961781]; KRT20 (IntAct/BioGRID/HPRD) [PMID 16189514, 25416956, 32296183]; KRT73 (BioGRID) [PMID 33961781]; OIP5 (IntAct/BioGRID) [PMID 26186194, 28514442]; PCM1 (BioGRID) [PMID 33961781]; PEX26 (IntAct) [PMID 32814053]; RET (BioGRID) [PMID 33961781]; RNF20 (BioGRID) [PMID 35271311]; RNF40 (BioGRID) [PMID 35271311]; SLC27A4 (BioGRID) [PMID 35271311].
BBLN interacts with TCP10L (IntAct/BioGRID) [PMID 28514442]; THAP11 (IntAct/DIP/BioGRID) [PMID 18330356, 32296183]; THAP8 (IntAct/BioGRID) [PMID 26186194, 28514442, 33961781].